Cell type: Endothelial cell, Undefined, Undefined
Species: Mus musculus
Database: CellMarker 2.0
Cell Ontology: CL:0000115
Papers: Cross-tissue organization of the fibroblast lineage. Nature 2021 (PMID 33981032)
Tissue: Undefined
Condition: Undefined

Marker genes (1):
- Pecam1 (platelet/endothelial cell adhesion molecule 1): experiment (PMID 33981032)
